# MARK2 human kinase ARCHS4 coexpression

Organism: Homo sapiens
Source: Enrichr library ARCHS4 Kinases Coexp
Set type: genes whose expression correlates most with the named gene across public RNA-seq samples
Resource: http://amp.pharm.mssm.edu/archs4

Genes (299):
KDM5C, ZZEF1, SEPTIN9, PHC2, REXO1, ERGIC1, STRN4, INTS1, BTBD2, KLK2, GNB2, NCF1, MAML1, ABCA7, CHMP4B, HCK, CAPN15, SUN2, CLCN7, RPS6KA4, ARAP1, KMT2B, LIMK2, MED12, FLOT2,
SH3BP1, PXN, ATP2A3, ATXN7L3, TRIM25, NELFB, SRRM2, HDAC10, VSIR, WDTC1, MAPKAPK2, SETD1B, MAP3K3, TNRC18, ATXN2L, RNF166, ARHGAP9, ARHGEF18, MAP3K11, HLA-C, TNFRSF10C, VASP, ZNF777, GAK, GSK3A,
EML3, CHERP, RASSF3, DHX34, ZDHHC18, ATP13A1, CSNK1G2, TBC1D9B, ARHGAP45, ADAM8, SHKBP1, AKNA, CYTH1, PACSIN2, SLC12A9, PRMT2IP, ZMIZ2, SIN3B, RAB43, ISY1-RAB43, LRRC25, GRK6, ACP3, DOK3, PLCB3,
ARHGAP30, STAT6, SBNO2, GRK2, SMAP2, RARA, DENND4B, CPSF7, TYK2, FAM53B, LRP10, CXCR2, SH3BP5L, SYVN1, MBD6, XPO6, GMIP, DGKQ, PRRC2A, USF2, KMT2D, PTPN23, CSF2RB, ARHGEF11, FPR1,
MED25, ZDHHC5, IL17RA, PPP1R9B, CABIN1, SH3GLB2, PBX2, RPS6KA1, TCIRG1, GATAD2A, PRKD2, MOGS, FBRSL1, R3HDM4, CORO1B, FGD3, ABTB1, AR, MBOAT7, MAZ, TRAPPC10, TMEM250, CYBC1, PKN1, EFHD2,
MLLT6, FAM157A, SYMPK, AFF1, KDM2A, TRAPPC14, ANAPC2, SIPA1, PTPRJ, PPP1R12C, MGAT4B, KLF13, SCYL1, ICAM3, CHD3, PRR12, PPP1R18, LILRB3, TAP2, HNRNPUL2-BSCL2, RGL2, SPI1, RAB1B, LEMD2, PACS1,
TMC6, TAOK2, U2AF2, CYBA, SIPA1L3, HLA-E, DGKZ, CDC42BPG, LASP1, MINK1, ARHGAP27, CAPNS1, PITPNM1, HNRNPUL1, AKT1, SECTM1, AGPAT3, ERF, SCAF1, MKNK2, SPON2, CEACAM3, HLA-B, ATG16L2, TFE3,
ANXA11, GRINA, NFAM1, YPEL3, FGR, KDM4B, LRCH4, KDM6B, KLF16, ATG2A, FMNL1, STXBP2, CTDSP2, PPP6R1, SNRNP70, EHBP1L1, CTDSP1, CAPN1, CXCR1, IMPDH1, ACIN1, VPS37C, CSK, SBF1, PYGO2,
GNAI2, THEMIS2, DIAPH1, PCNX3, WAS, RAB35, CANT1, RERE, ARHGDIA, ZSWIM8, NDOR1, PRKCD, MMP25, USP19, RNF44, ULK1, ALOX5, TMEM259, AKAP17A, NACC1, ARRB2, SMARCD2, ZNF865, ESRRA, CRTC2,
CLPTM1, BCL3, INPPL1, BCL9L, TGFB1, CCDC88B, PRRC2B, MYO9B, TNFRSF14, SPDEF, DUS1L, ADGRG3, PLCB2, INO80E, RAPGEF1, RXRA, SSH3, RNPEPL1, ZNF316, SLC45A4, IQSEC1, PREX1, CLASRP, MYO1F, SART1,
SF1, NBEAL2, BAZ2A, SCRIB, AXIN1, ADGRE5, SEC16A, TNK2, FKBP8, MEN1, CIC, ABHD17A, PIK3CD, NADK, OGFR, NCOR2, PLXNB2, PNPLA6, GPSM3, SUPT6H, NUMA1, ZNF592, UPF1, CSNK1D, DNM2,
FZR1, STK40, ARHGEF1, ADAR, LENG8, NCF2, UBTF, CNOT3, AP5B1, LDB1, UNC13D, ZYX, NCF1C, UBALD2, FBRS, ST14, ZNF710, ARHGAP4, DCAF15, APH1A, TRGV9, TSC22D4, MED15, SRCAP
